Organism: Homo sapiens
Source: Enrichr library PFOCR Pathways 2023
Set type: genes read from a pathway figure of a published paper
Resource: https://pfocr.wikipathways.org/

Genes (17):
TAPBP ZAP70 ATM RAG2 LOC677525 LOC102638047 RFXANK SP110 RFX5 DNMT3B TAP2 RFXAP LIG4 ADA CBL GM16026 GM15753

Gene set: PMC3681194 F1
Study: PMC3681194
